Organism: Homo sapiens
Source: Enrichr library Azimuth 2023
Set type: marker genes of a cell type
Resource: https://azimuth.hubmapconsortium.org/

Genes (9):
CCL4, CD247, FGFBP2, GZMB, GZMH, KLRF1, PRF1, TRDC, TYMS

Gene list: Bone Marrow-L2-Proliferating Natural Killer
